DUSP5P1 (Homo sapiens): relations recorded in curated interaction databases

DUSP5P1 interacts with HNRNPH1 (BioGRID) [PMID 26760575]; YTHDC1 (BioGRID) [PMID 34048709].